Organism: Homo sapiens
Source: Human Reference Atlas ASCT+B tables
Organ: bone marrow

Gene markers (4):
IRF8, KLF4, SPI1, CEBPB

Protein markers (11):
CD64hi, CD10-, CD3-, CD123lo, CD45RA+, CD19-, CD34+, CD135+, CD56-, CD38+, CLEC12Ahi

Cell type: Myeloid progenitor, bone marrow
Located in: Bone marrow
